outer membrane
Nakaseomyces glabratus CBS 138, Gene Ontology annotations

The external membrane of Gram-negative bacteria or certain organelles such as mitochondria and chloroplasts; freely permeable to most ions and metabolites.

Identifier: GO:0019867
Parent terms: is a membrane
Child terms with annotated genes: organelle outer membrane (4)
Aspect: cellular component
Evidence codes: IEA electronic annotation

Genes annotated directly (1):
- CAGL0M06853g: located in, IEA

Further genes annotated to more specific terms (4):
CAGL0C01793g, CAGL0I05720g, GEM1, MDM34
